# YBX1 (Y-box binding protein 1)

Organism: Homo sapiens
Source: ChEA3 tissue library, adipose
Content: genes co-expressed with the factor in samples of this tissue

Co-expressed genes (300):
CNBP, HNRNPA3, UBE2D3, KCMF1, PPID, ATG3, HNRNPA2B1, TMSB4X, UBE2B, HNRNPK, UBE2N, UBE2D2, SRSF2, SUMO2, FASLG, SRSF1, ZNF625-ZNF20, DDX5, CRIP3, SUMO1P1, RAB6C, HNRNPA1L2, PDCD10, RAB1A, SERBP1P3,
TUBB8, RP11-466G12.2, RP11-411B10.8, BRCA1, FLT1P1, CYP2F2P, LIPJ, DNAI2, RP4-580O19.2, AC125238.2, RPL29P24, RPL12P4, RPL10L, RP11-759L5.2, SEC14L3, DDX6P1, RP11-77I22.4, RP1-22N22.1, CTD-2122P11.1, CTC-448F2.3, RPS19P1, RP13-75G22.1, UBBP4, CTD-2501O3.2, CTB-85P21.1,
RP11-343B5.1, RPS23P7, RP11-481K9.4, RPS4XP19, KRT18P43, SEPTIN7P8, RP11-641C17.1, RP11-369G6.2, RP11-286H14.4, HNRNPKP1, HSPA1L, RP6-218J18.2, BTF3L4P3, RP11-77P16.1, RP11-272G22.2, HNRNPCP10, RPL31P11, CTD-2200P10.1, PDIA3P1, RP5-836E8.1, ATP6V1E1P1, YWHAQP7, AC010492.2, SP3P, RP11-804H8.5,
BTF3P7, RP3-406A7.3, CCT5P2, RP11-329A14.2, RP1-182O16.1, RPL21P6, RP11-90H3.1, IGBP1P4, HLA-DRB8, VTI1BP3, FOXJ1, RP11-166J22.1, YWHAEP5, UBBP1, HMGB1P12, RP11-829H16.2, EEF1A1P5, PON1, RP11-126D17.1, ARL6IP1P1, RP11-334L9.1, RPSAP31, RP11-265B8.5, CYCSP48, RP11-215P8.1,
AC091654.7, HMGN2P40, PFN1P1, RANP5, HNRNPA1P18, RP11-147K6.2, HNRNPH1P3, RP11-389O22.4, RP4-803A2.1, RP3-406A7.1, RP11-666O2.5, SFTA3, EIF3LP3, RP11-447H19.1, COX5BP1, HSPD1P7, SLC31A1P1, PSMC1P11, RP11-356M20.1, RP11-512F24.1, CTNNA1P1, RP11-313E4.1, CNN2P10, RP11-543B16.2, HNRNPA1P64,
HSP90AB6P, AC108039.1, AC006445.6, CTD-2061E19.1, RAP1AP, RP11-452K20.1, HSPD1P8, ENTR1P2, RP11-104D3.2, H3P38, RP11-490K7.1, RPL36AP6, AC068137.13, AC114755.4, AC104076.2, CTD-2102P23.1, BTF3P4, RPSAP28, RP11-30M20.1, RPL21P13, RP1-136J15.5, RPSAP25, RP5-854E16.2, RP11-440K22.1, EIF4A1P6,
RP11-305L7.5, RP11-85G20.2, CCT4P1, PHF2P2, RP11-214N15.5, RPL5P29, SEPTIN7P7, TUBB8P9, RP3-417G15.1, RP11-252I13.1, AC017079.3, RP11-567G24.1, RPS15AP9, RANP6, CALM2P3, HNRNPA3P2, RP11-643G16.3, PKLR, BTF3L4P1, RPL4P4, RP11-204K16.1, NKX2-1, RP11-385M4.2, MYL6P2, DYNLL1P3,
TUBB1P1, RP11-458F8.3, RPS4XP21, YWHABP1, RP11-229A12.2, TINAG, RP11-367J7.4, CYCSP33, CDV3P1, RP11-416L21.2, KRT8P5, AC009502.1, RPS4XP10, RP3-486I3.4, ARL2BPP2, RP4-775C13.1, VPS35P1, RPL18P13, RP1-146I3.1, FCF1P6, AC099535.4, TUBB8P6, RP11-1084J3.1, SLC25A5P5, RPL34P33,
PSMC1P3, ATP5F1AP7, EEF1A1P15, EEF1A1P17, HNRNPH1P2, TUBB4BP7, RP11-615I2.3, EXOC5P1, RPSAP23, RPS17P2, RPSAP11, SETP1, EIF4HP1, RPS8P3, NPM1P43, CDC42P5, RP11-379K17.5, AC017081.2, PABPC3, RP11-129H15.4, RP11-28P17.3, ST13P18, PFN1P11, SNX6P1, EEF1A1P38,
RBMXP1, ATP5MC2P1, GNAI2P1, RHBDF1P1, TECRP2, EIF5AP2, ATP5F1BP1, BRWD1P1, PA2G4P2, RPS3AP22, RP11-430C1.2, RP11-730G20.2, RP11-676M6.1, RP11-543E8.2, RP11-446E9.1, DAZAP2P1, AF131215.1, RPS8P6, RPL17P51, EIF4G2, TMPOP2, RP1-3E10.2, AC026271.5, DCAF8L2, RPL17P20,
RNF5P1, KRT19P1, MEMO1P3, EIF5P1, AC113404.1, DHX9P1, EEF1A1P7, ZFYVE9P1, CTC-398G3.2, TBPL2, PTBP1P, HSP90AA5P, EEF1B2P2, TUBAP2, RP11-138H8.4, BRD7P5, RP11-39C10.1, AC016716.1, RPL12P21, BIRC8, VEZF1P1, NPM1P52, PROS2P, RPS15AP25, CFL1P4,
RP11-307I14.2, EEF1A1P10, RP11-795H16.2, RP11-137N23.1, HNRNPA1P56, PKMP4, LA16C-3G11.7, AC079305.5, RP11-347H15.2, EIF5AP4, PABPC1P10, B3GAT3P1, SBF1P1, TUBB4BP2, NPM1P46, AC078899.1, ACTG1P11, ACTG1P2, SLC25A5P1, SLC25A5P8, RPL10P1, SAR1AP1, ACTN4P1, RP11-538P18.1, RPL24P4
